# BL1021 (FAM184B)

Organism: Homo sapiens
Source: Harmonizome dataset NURSA Protein Complexes
Set type: protein complex
Association: protein-protein complex associations by identification of protein in complex recovered using IP-MS
Measurement: protein complex by immuno-precipitation followed by mass spectrometry

Genes (235):
XRCC6, RPS14, PUF60, RPL15, TRA2A, PRMT8, TBL3, PLOD1, HSCB, PAF1, POLDIP3, TUBA1B, EWSR1, EIF4A1, CEP152, BRI3BP, HRNR, EEF1D, DPYSL2, NACC1, RBM15, H4C16, TUBB, MTA2, TARDBP,
PRKAR2A, CAPRIN1, KCTD15, HSPA8, CTR9, PRMT1, SCAF11, TUBB3, TJP2, ARFGAP2, TPI1, RPS13, RPS8, DDX52, RPL7A, DKC1, RPS15A, CCT8, CDC5L, SLTM, RPL21, TUBA4A, PNKP, ELOC, RPS27A,
NOP2, SHKBP1, RFC3, HSPA5, SYNCRIP, GRK7, PRDX1, CCAR2, LMNA, CUL5, FHL3, ENO1, SEPTIN9, DDB1, RPL31, EIF2S3, KARS1, TUBB4B, RPL4, RPL10, EIF2S1, TPR, DEPDC5, TEKT2, PRPF40A,
RBM25, TRIP13, TOP2B, TOX4, PPP2R5E, HCFC1, MARS1, PHGDH, PCBP2, MKI67, PRDX2, RUVBL1, MATR3, TOP2A, SKIC8, HSP90AB1, RPL6, MYL6, RAB11B, HSPA2, NUDC, CSTA, HNRNPA1, TRIM65, EIF3E,
PLOD3, PPP2R1A, RFC4, BEND3, DIDO1, HNRNPK, PCBP1, TUBB2B, ARID2, TKT, KCTD20, RPL3, TUBA3E, EXOSC10, NUMA1, EEF1A1, ALYREF, SRP14, DDX17, VIM, RPLP2, GAPDH, RPL11, UBR5, RPLP0,
QARS, NEFH, KCTD1, IARS1, TUBB2A, DARS1, MDC1, H1-1, ARF4, NPM1, EPRS1, ACTC1, BCAS2, TUBA1C, RPL13, WDR82, H1-3, RBM39, TXN, YBX1, DDX50, FIP1L1, EEF1A2, HSPB1, DCD,
UBA52, SHROOM3, APTX, IQGAP1, RPS3, PRPF19, RPL18, NHP2, NOP56, TRRAP, LARS1, LEO1, LIG3, PRKDC, FUS, DDX21, RNF169, RPL7, NUCB1, MAPK8IP3, CLTC, CAD, TFG, RPL22, RPS4X,
FASN, RIF1, H2AC8, PPP1R10, NACC2, RPL8, HSPA1B, PPP1CC, ANGEL2, XRCC1, DHX9, TOP1, H2BC10, HSPA1L, HDAC1, HSPA6, MIF, FLNA, HNRNPU, RARS1, RPL18P4, TRIM28, CDC73, UBB, LDHA,
CCT4, ACTG2, CCT2, DDX5, RAB5C, EEF1E1, SUPT16H, HSP90B1, DSP, RPLP1, TOX3, PLRG1, SART1, TUBB6, LSM14A, DIO1, HSPA1A, POLR2A, SLC4A2, NDRG1, PRDX6, AIMP1, PCMT1, GCN1, RAB1A,
KCTD3, ACTB, TUSC1, DSG1, ATE1, HNRNPM, CALML5, NUCLEOLIN, HSP90AA1, RPL14
